ventral nucleus of ventral telencephalon
Danio rerio, Alliance of Genome Resources curated wild-type expression

Periventricular nucleus which lies rostral to the anterior commissure of the ventral telencephalon. From Neuroanatomy of the Zebrafish Brain.

Identifier: ZFA:0000456
Synonyms: area ventralis telencephali, nucleus ventralis; ventral nucleus of V
Parent terms: is a periventricular nucleus of ventral telencephalon
Aspect: zebrafish anatomy

Genes expressed here (80):
- adipor1a (adiponectin receptor 1a): (Adult, RNA in situ) PMID:30843204
- adipor1b (adiponectin receptor 1b): (Adult, RNA in situ) PMID:30843204
- adipor2 (adiponectin receptor 2): (Adult, RNA in situ) PMID:30843204
- angpt1 (angiopoietin 1): (Juvenile:Days 30-44, RNA in situ) PMID:26108626
- anos1a (anosmin 1a): (Adult, RNA in situ) PMID:22472058
- anos1b (anosmin 1b): (Adult, RNA in situ) PMID:22472058
- auts2a (activator of transcription and developmental regulator AUTS2 a): (Juvenile:Days 30-44, RNA in situ) PMID:28626003
- bcl6aa (BCL6 transcription repressor aa): (Adult, RNA in situ) PMID:25556858
- bpifcl (BPI fold containing family C, like): (Adult, RNA in situ) PMID:28801581; (Juvenile:Days 45-89, RNA in situ) PMID:28801581
- calb2b (calbindin 2b): (Adult, immunohistochemistry) PMID:16320255
- crhb (corticotropin releasing hormone b): (Adult, RNA in situ) PMID:17436299
- crhbp (corticotropin releasing hormone binding protein): (Adult, RNA in situ) PMID:17436299
- cyp11a1.1 (cytochrome P450 family 11 subfamily A member 1, tandem duplicate 1): (Adult, RNA in situ) PMID:29486070
- cyp11a1.2 (cytochrome P450 family 11 subfamily A member 1, tandem duplicate 2): (Adult, RNA in situ) PMID:29486070
- cyp11c1 (cytochrome P450, family 11, subfamily C, polypeptide 1): (Adult, RNA in situ) PMID:29486070
- cyp17a1 (cytochrome P450 family 17 subfamily A member 1): (Adult, RNA in situ) PMID:29486070
- cyp17a2 (cytochrome P450, family 17, subfamily A, polypeptide 2): (Adult, RNA in situ) PMID:29486070
- cyp21a2 (cytochrome P450 family 21 subfamily A member 2): (Adult, RNA in situ) PMID:29486070
- dlx1a (distal-less homeobox 1a): (Adult, RNA in situ) PMID:32497078
- dlx2a (distal-less homeobox 2a): (Adult, RNA in situ) PMID:32497078
- dlx5a (distal-less homeobox 5a): (Adult, RNA in situ) PMID:32497078
- dlx6a (distal-less homeobox 6a): (Adult, RNA in situ) PMID:32497078
- dre-mir-153a (microRNA 153a): (Adult, RNA in situ) PMID:17711588
- dre-mir-221 (microRNA 221): (Adult, RNA in situ) PMID:17711588
- dre-mir-222 (microRNA 222): (Adult, RNA in situ) PMID:17711588
- ednraa (endothelin receptor type Aa): (Adult, RNA in situ) PMID:30816294
- fbrsl1 (fibrosin like 1): (Juvenile:Days 30-44, RNA in situ) PMID:28626003
- fdx1 (ferredoxin 1): (Adult, RNA in situ) PMID:29486070
- fdx1b (ferredoxin 1b): (Adult, RNA in situ) PMID:29486070
- foxj1a (forkhead box J1a): (Adult, RNA in situ) PMID:25556858
- gad1b (glutamate decarboxylase 1b): (Adult, RNA in situ) PMID:19673006
- gmfb (glia maturation factor, beta): (Adult, RNA in situ) PMID:29655639
- grm1b (glutamate metabotropic receptor 1b): (Adult, RNA in situ) PMID:23047810
- grm8a (glutamate metabotropic receptor 8a): (Adult, RNA in situ) PMID:35769333
- grm8b (glutamate metabotropic receptor 8b): (Adult, RNA in situ) PMID:35769333
- hcrt (hypocretin neuropeptide precursor): (Adult, RNA in situ) PMID:19966231
- hrh3 (histamine receptor H3): (Adult, RNA in situ) PMID:32743878
- hsd3b1 (hydroxy-delta-5-steroid dehydrogenase, 3 beta- and steroid delta-isomerase 1): (Adult, RNA in situ) PMID:29486070
- hsd3b2 (hydroxy-delta-5-steroid dehydrogenase, 3 beta- and steroid delta-isomerase 2): (Adult, RNA in situ) PMID:29486070
- htr1d (5-hydroxytryptamine receptor 1D): (Adult, RNA in situ) PMID:18839395
- id1 (inhibitor of DNA binding 1, HLH protein): (Adult, RNA in situ) PMID:26107416
- id2a (inhibitor of DNA binding 2a): (Adult, RNA in situ) PMID:26107416
- id3 (inhibitor of DNA binding 3): (Adult, RNA in situ) PMID:26107416
- id4 (inhibitor of DNA binding 4): (Adult, RNA in situ) PMID:26107416
- isl1a (ISL LIM homeobox 1a): (Adult, RNA in situ) PMID:25556858
- kcnk10a (potassium two pore domain channel subfamily K member 10a): (Adult, RNA in situ) PMID:29074372
- kiss1ra (KISS1 receptor a): (Adult, immunohistochemistry) PMID:31471710
- kiss2 (kisspeptin 2): (Adult, RNA in situ) PMID:33763023
- letm1 (leucine zipper and EF-hand containing transmembrane protein 1): (Adult, RNA in situ) PMID:35697381
- mdka (midkine a): (Adult, RNA in situ) PMID:35204047
- mdkb (midkine b): (Adult, RNA in situ) PMID:35204047
- mir92b (microRNA 92b): (Larval:Day 5, RNA in situ) PMID:17711588
- mt2 (metallothionein 2): (Adult, RNA in situ) PMID:26571427
- mtbl (metallothionein-B-like): (Adult, RNA in situ) PMID:26571427
- nlgn1 (neuroligin 1): (Adult, RNA in situ) PMID:20063411
- nlgn2a (neuroligin 2a): (Adult, RNA in situ) PMID:20063411
- pcdh17 (protocadherin 17): (Adult, RNA in situ) PMID:25612302
- pcdh19 (protocadherin 19): (Adult, RNA in situ) PMID:25612302
- pgr (progesterone receptor): (Adult, RNA in situ) PMID:22140581
- pou3f3b (POU class 3 homeobox 3b): (Adult, RNA in situ) PMID:25556858
- prdm12b (PR domain containing 12b): (Adult, RNA in situ) PMID:25556858
- prdm16 (PR domain containing 16): (Adult, RNA in situ) PMID:25556858
- prl2 (prolactin 2): (Adult, immunohistochemistry) PMID:19584915; (Adult, RNA in situ) PMID:19584915
- prok2 (prokineticin 2): (Adult, RNA in situ) PMID:20102264
- prr12a (proline rich 12a): (Adult, RNA in situ) PMID:38674426
- prr12b (proline rich 12b): (Adult, RNA in situ) PMID:38674426
- rbfox1 (RNA binding fox-1 homolog 1): (Adult, RNA in situ) PMID:38374212
- septin3 (septin 3): (Adult, RNA in situ) PMID:28261064
- septin5a (septin 5a): (Adult, RNA in situ) PMID:28261064
- septin5b (septin 5b): (Adult, RNA in situ) PMID:28261064
- six6a (SIX homeobox 6a): (Adult, RNA in situ) PMID:25556858
- slc2a3a (solute carrier family 2 member 3a): (Adult, RNA in situ) PMID:31507372
- spred2b (sprouty related EVH1 domain containing 2b): (Adult, RNA in situ) PMID:27427471
- tac1 (tachykinin precursor 1): (Adult, RNA in situ) PMID:33763023
- tac3a (tachykinin precursor 3a): (Adult, RNA in situ) PMID:22430310
- vax1 (ventral anterior homeobox 1): (Adult, RNA in situ) PMID:25556858
- zic2a (zic family member 2 (odd-paired homolog, Drosophila), a): (Adult, RNA in situ) PMID:25556858
- zic5 (Zic family zinc finger 5): (Adult, RNA in situ) PMID:25556858
- zic6 (zic family member 6): (Adult, RNA in situ) PMID:25556858
- znf536 (zinc finger protein 536): (Adult, RNA in situ) PMID:38331943
